Organism: Canis lupus familiaris
Source: Gene Ontology annotations
Aspect: biological process
Evidence codes: IBA biological aspect of ancestor; IEA electronic annotation

Genes annotated directly (1):
- CCDC125 (coiled-coil domain containing 125): involved in, IBA; IEA

Genes annotated directly: involved in, IEA (6):
AP1AR, FBLN1, FRMD5, GATA3, NHERF1, PIN1

Further genes annotated to more specific terms (129):
A0A8I3MEN3, A0A8I3N5Y5, A0A8I3N8N7, A0A8I3P5Y4, ADAM15, ADARB1, ADGRB1, ADORA3, ADTRP, AIF1, ANGPT2, ANGPT4, APOE, APOH, ARHGAP4, ARHGDIB, ATP2B4, BCR, BMP10, BMPR1A, C5, C5AR2, CALR, CCL21, CCL28,
CD69, CDH1, CDH11, CHRD, CITED2, CLDN19, CLDN3, CLDN5, CLIC4, CORO1C, CXCL12, CXCL13, DAB2IP, DACH1, DAG1, DLC1, DLL4, DNAI3, DNAJA4, DSG3, DUSP1, DUSP10, DUSP3, EMILIN1, EMILIN2,
ENG, EPHA1, EPHA4, FOXO3, GCSAM, GDF15, GDF2, GJA1, GSK3B, GTPBP4, HMGB1, HOXA7, IGFBP3, IL27RA, ITGB1BP1, JAG1, KLRK1, KRIT1, LIMA1, LOC119865675, LRCH1, MACIR, MAPK15, MEOX2, MIA3,
MIF, MITF, MMRN1, MMRN2, MYOCD, NAV3, NBL1, NEXMIF, NGFR, NOG, NOTCH1, PADI2, PATZ1, PDCD10, PHLDB2, PIP5KL1, PODN, PTEN, PTPN23, PTPRG, PTPRJ, PTPRU, RAP2A, RAP2B, RAP2C,
RECK, RGCC, RHOB, RNF20, SCAI, SERPINE1, SFRP1, SFRP2, SINHCAF, SLURP1, SP100, SPRED1, SRGAP1, SRGAP2, SRGAP3, STC1, STK24, STK26, TBX5, TBXA2R, TGFB1, TGFBR3, THBS1, TIMP1, TNF,
TNFAIP6, TP53INP1, VASH1, ZMYND8

GO term: negative regulation of cell motility
Any process that stops, prevents, or reduces the frequency, rate or extent of cell motility.
Identifier: GO:2000146
Synonyms: negative regulation of cell locomotion; negative regulation of movement of a cell
Parent terms: is a negative regulation of locomotion; is a negative regulation of cellular process; is a regulation of cell motility
Regulates: negatively regulates cell motility
Child terms with annotated genes: negative regulation of cell migration (128); negative regulation of cilium-dependent cell motility (1)
